GO term: methanethiol oxidase activity
Species: Caenorhabditis elegans
Database: Gene Ontology annotations
Description: Catalysis of the reaction: methanethiol + O2 + H2O = hydrogen sulfide + formaldehyde + H2O2 + H+.
Identifier: GO:0018549
Parent terms: is a oxidoreductase activity, acting on a sulfur group of donors, oxygen as acceptor
Aspect: molecular function
Evidence codes: IDA direct assay

Genes annotated directly (1):
- semo-1 (Methanethiol oxidase): enables, IDA PMID:35316559; IDA PMID:37437449
